# cardiac muscle cell apoptotic process

Organism: Homo sapiens
Source: miEAA, miRPathDB GO Biological process mature

microRNAs (5):
hsa-miR-200a-5p, hsa-miR-200c-3p, hsa-miR-34a-5p, hsa-miR-518c-3p, hsa-miR-6881-5p
